Organism: Homo sapiens
Source: MSigDB 2026.2.Hs, KEGG legacy pathways

Members (44):
- CCNH (cyclin H)
- CDK7 (cyclin dependent kinase 7)
- CETN2 (centrin 2)
- CUL4A (cullin 4A)
- CUL4B (cullin 4B)
- DDB1 (damage specific DNA binding protein 1)
- DDB2 (damage specific DNA binding protein 2)
- ERCC1 (ERCC excision repair 1, endonuclease non-catalytic subunit)
- ERCC2 (ERCC excision repair 2, TFIIH core complex helicase subunit)
- ERCC3 (ERCC excision repair 3, TFIIH core complex helicase subunit)
- ERCC4 (ERCC excision repair 4, endonuclease catalytic subunit)
- ERCC5 (ERCC excision repair 5, endonuclease)
- ERCC6 (ERCC excision repair 6, chromatin remodeling factor)
- ERCC8 (ERCC excision repair 8, CSA ubiquitin ligase complex subunit)
- GTF2H1 (general transcription factor IIH subunit 1)
- GTF2H2 (general transcription factor IIH subunit 2)
- GTF2H3 (general transcription factor IIH subunit 3)
- GTF2H4 (general transcription factor IIH subunit 4)
- GTF2H5 (general transcription factor IIH subunit 5)
- LIG1 (DNA ligase 1)
- MNAT1 (MNAT1 component of CDK activating kinase)
- PCNA (proliferating cell nuclear antigen)
- POLD1 (DNA polymerase delta 1, catalytic subunit)
- POLD2 (DNA polymerase delta 2, accessory subunit)
- POLD3 (DNA polymerase delta 3, accessory subunit)
- POLD4 (DNA polymerase delta 4, accessory subunit)
- POLE (DNA polymerase epsilon, catalytic subunit)
- POLE2 (DNA polymerase epsilon 2, accessory subunit)
- POLE3 (DNA polymerase epsilon 3, accessory subunit)
- POLE4 (DNA polymerase epsilon 4, accessory subunit)
- RAD23A (RAD23 nucleotide excision repair protein A)
- RAD23B (RAD23 nucleotide excision repair protein B)
- RBX1 (ring-box 1)
- RFC1 (replication factor C subunit 1)
- RFC2 (replication factor C subunit 2)
- RFC3 (replication factor C subunit 3)
- RFC4 (replication factor C subunit 4)
- RFC5 (replication factor C subunit 5)
- RPA1 (replication protein A1)
- RPA2 (replication protein A2)
- RPA3 (replication protein A3)
- RPA4 (replication protein A4)
- XPA (XPA, DNA damage recognition and repair factor)
- XPC (XPC complex subunit, DNA damage recognition and repair factor)

Gene set: KEGG_NUCLEOTIDE_EXCISION_REPAIR
Nucleotide excision repair. Nucleotide excision repair (NER) is a mechanism to recognize and repair bulky DNA damage caused by compounds, environmental carcinogens, and exposure to UV-light. In humans hereditary defects in the NER pathway are linked to at least three diseases: xeroderma pigmentosum (XP), Cockayne syndrome (CS), and trichothiodystrophy (TTD). The repair of damaged DNA involves at least 30 polypeptides within two different sub-pathways of NER known as transcription-coupled repair (TCR-NER) and global genome repair (GGR-NER). TCR refers to the expedited repair of lesions located in the actively transcribed strand of genes by RNA polymerase II (RNAP II). In GGR-NER the first step of damage recognition involves XPC-hHR23B complex together with XPE complex (in prokaryotes, uvrAB complex). The following steps of GGR-NER and TCR-NER are similar.
Exact source: hsa03420
